mucopolysaccharidosis type IIIB
Drosophila melanogaster, Alliance of Genome Resources disease annotations

A mucopolysaccharidosis III characterized by neurodegeneration, behavioral problems, mild skeletal changes, and shortened life span that has material basis in homozygous or compound heterozygous mutation in NAGLU on chromosome 17q21.2.

Identifier: DOID:0111394
Synonyms: MPS 3 B; MPS3B; MPS III B; MPS IIIB; MPSIIIB; MPS IIIB - Sanfilippo syndrome B
Parent terms: is a autosomal recessive disease; is a mucopolysaccharidosis III
Evidence codes: IEA electronic annotation

Associated genes (1):
- Naglu (N-acetyl-alpha-glucosaminidase): implicated, CEA (Naglu<KO>) PMID:39737777; CEA (Naglu<W422X>) PMID:39737777; CEA (Naglu<Y160C>) PMID:39737777 | implicated via orthology, IEA based on NAGLU (Hsa)
